Organism: Mus musculus
Source: miEAA, GO Annotations indirect mature

microRNAs (2):
mmu-miR-324-3p, mmu-miR-9-5p

microRNA set: negative regulation of hepatic stellate cell contraction (GO:0061875)
